Disease: hypomagnesemia, seizures, and impaired intellectual development 2
Species: Homo sapiens
Database: GenCC gene-disease validity submissions
Identifier: MONDO:0020788

Genes (1):
- ATP1A1 (ATPase Na+/K+ transporting subunit alpha 1): moderate (autosomal dominant, Ambry Genetics); limited (autosomal dominant, Illumina) PMID:27148079 PMID:30388404; strong (autosomal dominant, Labcorp Genetics (formerly Invitae)) PMID:30388404 PMID:31705535; strong (autosomal dominant, G2P) PMID:30388404; 2 more
